ZNF267 (zinc finger protein 267)
Homo sapiens, ChEA3 tissue library, breast

Content: genes co-expressed with the factor in samples of this tissue

Co-expressed genes (300):
KLHL28, COQ10B, USP15, ABI1, ZNF845, RLF, MAP3K2, ZNF148, BARD1, ZNF564, GPBP1, ZNF14, MOB1A, C3orf38, ZBTB1, BAZ1A, FGFR1OP2, MBD4, RP11-10L12.2, GABPB1, GPR183, RO60, MPZL3, STK4, CDC42SE2,
ATAD2B, ZBTB24, PGGT1B, UBE2D1, FOXN2, USP12, USP38, ARMC8, STX17, ZNF654, SRFBP1, DENND4A, METTL14, ZNF484, RP11-449H3.3, GPR171, DCUN1D1, ABHD17B, FBXO33, TRAF6, SCNM1, PRMT9, SP4, USP3, CREM,
RP3-472M2.2, ALOX5AP, CDC40, ELF1, RGPD8, ZNF254, CHD1, MAN1A2, CREB1, RAB33B, RYBP, SMG1P2, CD58, ZNF451, RAB21, TUT7, STXBP3, RP11-631M6.3, ARID2, CHMP2B, USP37, ZBED6, DDX6, PPP1R12A, JMJD1C,
STK17B, HAPSTR1, WDR47, CSNK1G3, ERCC6L2, CCDC59, P2RY10, ARL5A, HNRNPLL, ZNF624, EIF4E, RGS17P1, PPM1A, C2orf69, ZNF701, RANBP2, LIN54, CNOT2, BAGE2, CASP5, ZNF184, BRCA2, RP11-705C15.2, ZNF644, PPIL4,
PPP1R2, FBXW7, GNAI3, KBTBD8, ISCA1, TRNT1, RP11-422P24.9, CD83, STYX, CEP85L, SRBD1, TRAV26-1, CBX5P1, TMX1, FAM204A, TSGA10, ZNF525, ALG10B, RASA2, TBK1, CCNT1, PGM2L1, ZMYM5, AFTPH, GNA13,
PPP1R15B, NAA35, NPAT, ZNF24, INO80D, RCHY1, ZNF124, ING3, ZNF277, SPOPL, ZUP1, PIK3CG, DDX20, SMCHD1, ZNF443, DBR1, RBM27, TNFAIP8, ZBTB11, CTD-2561J22.1, OXNAD1, BACH1, PPP4R2, WDR20, DNAJB14,
TBC1D15, CXCR6, NAA25, KATNA1, PDS5B, TET2, EPC2, MBNL3, ZNF616, TLK2, TRMO, VCPIP1, SMIM18, ZNG1A, FANCM, ATXN7, PWWP2A, SRP19, RPL17P37, TOPORS, DPP8, ZNF816, CTC-412M14.5, USPL1, SETX,
TRMT10A, RANBP17, MTRF1L, GCA, NUFIP1, TRAPPC13, SLC25A14P1, RP11-1074O12.1, NOP58, ZNF510, CDYL, SPAST, SENP1, STX11, PTP4A2, RP11-382A20.3, ASTE1, PPP2R3C, SLF1, NEK1, MORC3, GAPVD1, BLTP3B, MAPK6, ZNF468,
SGMS1, AL356053.1, BCLAF1, WDR5B, SP3, MGA, SLU7, MAP3K8, MED13, BCL2A1, TTC5, RPL21P1, TAGAP, NPM1P26, ZC3HAV1, JAK2, RP11-490K7.4, ARHGAP12, PARD6B, RP11-231N9.1, MTCO1P17, SRGN, SBNO1, ASB7, EPS15,
RP11-437B10.1, SIRT1, PRDX3P1, ZNF597, ASF1A, BCAS2, CREBRF, INPP4B, GDAP2, TRAV17, PHTF1, NRAS, WAC, SELENOT, ZFP1, ZNF280C, ZNF480, EVI2B, TBC1D23, KBTBD2, RP3-347M6.3, AC092570.1, DCP2, ALG10, NAPG,
TMED8, EID3, PSMD7, ZNF286A, RAP1B, RP11-647O20.1, DNAJC27, KCNG3, RP11-578F21.1, PLXDC2, TMOD3, PTPN4, PHLPP2, USF3, LTO1, ZNF627, AC010132.11, PTPRC, SPTY2D1, RP11-304F15.5, ZNF836, RP4-724P12.1, DENND4C, RPS6KB1, ZNF430,
PGAM1P3, SIKE1, ZPBP2, STAM2, LRIF1, ARAP2, EXOC6, ZNF708, RP11-504P24.5, PNRC1, LYSMD3, RP1-107N3.2, HIPK1, CTD-3187F8.6, CEP135, CALM1, LARP1B, PEX13, NOL10, PIGA, NRIP1, CD28, AC092881.1, MXD1, TMF1
